# meiotic spindle assembly checkpoint signaling

Organism: Mus musculus
Source: Gene Ontology annotations
Aspect: biological process
Evidence codes: IBA biological aspect of ancestor; IMP mutant phenotype

A signal transduction process that contributes to a meiotic spindle assembly checkpoint, that delays the metaphase/anaphase transition of a meiotic cell cycle until the spindle is correctly assembled and chromosomes are attached to the spindle.

Genes annotated directly (1):
- Ttk (Ttk protein kinase): acts upstream of or within, IMP (occurs in oocyte; happens during female meiosis I) PMID:21558374 | involved in, IBA

Identifier: GO:0033316
Synonyms: meiotic spindle assembly checkpoint; signal transduction involved in meiotic spindle assembly checkpoint
Parent terms: is a meiotic spindle checkpoint signaling; is a spindle assembly checkpoint signaling
